Organism: Homo sapiens
Source: DisGeNET, curated associations
Class: Disease or Syndrome

Associated genes (5):
- PITX3 (paired like homeodomain 3): score 0.75; CTD, GENOMICS_ENGLAND; 2 papers
- FOXE3 (forkhead box E3): score 0.52; GENOMICS_ENGLAND, ORPHANET; 1 papers
- PXDN (peroxidasin): score 0.40; CTD; 0 papers
- CYP1B1 (cytochrome P450 family 1 subfamily B member 1): score 0.30; CTD; 0 papers
- CPAMD8 (C3 and PZP like alpha-2-macroglobulin domain containing 8): score 0.30; CTD; 0 papers

Disease: Anterior segment mesenchymal dysgenesis
UMLS: C1862839
